# pentameric IgM immunoglobulin complex (GO:0071756)

Organism: Homo sapiens
Source: miEAA, GO Annotations indirect mature

microRNAs (1):
hsa-miR-155-5p
